Gene list: SRPK1
Species: Homo sapiens
Database: Enrichr library huMAP
Set type: proteins that physically interact with the named protein or belong to its complex
Resource: http://proteincomplexes.org/

Genes (29):
EBNA1BP2, G3BP2, NOLC1, NOP58, RPL10, RPL11, RPL13, RPL15, RPL21, RPL22, RPL23A, RPL27A, RPL35A, RPL7, RPL7A, RPLP0, RPLP2, RPS13, RPS14, RPS15, RPS15A, RPS3, RPS4X, RPS5, RPS7,
RPS8, RPS9, SRPK2, YBX1
